Removal Of Flap Intermediate From C-strand R-HSA-174437
Homo sapiens, Enrichr library Reactome 2022

Set type: genes taking part in a curated pathway
Resource: https://reactome.org/download-data

Genes (17):
ACD, DNA2, FEN1, PCNA, POLD1, POLD2, POLD3, POLD4, POLR1A, POLR1B, POT1, RPA3, TERF1, TERF2, TERF2IP, TINF2, WRN
